Disease: autosomal recessive intellectual developmental disorder 40
Species: Caenorhabditis elegans
Database: Alliance of Genome Resources disease annotations
Description: An autosomal recessive intellectual developmental disorder that has material basis in homozygous mutation in the TAF2 gene on chromosome 8q24.
Identifier: DOID:0081205
Synonyms: Mental Retardation, Autosomal Recessive 40; MICROCEPHALY-THIN CORPUS CALLOSUM-INTELLECTUAL DISABILITY SYNDROME; MRT40; NEDFCF; neurodevelopmental disorder with feeding difficulties, thin corpus callosum, and foot deformity; TAF2-RELATED CONDITION
Parent terms: is a autosomal recessive intellectual developmental disorder
Evidence codes: IEA electronic annotation

Associated genes (1):
- taf-2 (Transcription initiation factor TFIID subunit 2): implicated via orthology, IEA based on TAF2 (Hsa)
